DNAJC3-DT
Homo sapiens, Enrichr library lncHUB lncRNA Co-Expression

Set type: genes whose expression correlates most with the named gene across public RNA-seq samples
Resource: https://amp.pharm.mssm.edu/lnchub/

Genes (100):
COA5, FAN1, EML5, TMEM8B, FUBP3, C22orf39, GOLM2, ZNF181, C16orf46, ZNF441, TSPYL4, RNF180, TSPYL1, CCDC121, IVD, ZNF540, SVIP, KBTBD7, CDADC1, FAM169A, FAM218A, CARF, EPM2AIP1, BEX2, FBXL17,
TMEM245, PPP1R3E, SGSM1, UPF3A, DNAJC3, DYNLL2, THAP9, CMTM4, ATP8A1, TMED4, NBEA, KBTBD6, PDP2, IFT88, C17orf113, FAM47E, CLN5, NDFIP1, CXXC4, SMAD9, PEX12, ZBED8, GPALPP1, HDHD2, OCIAD1,
FAM199X, RPS6KA6, APH1B, RIC3, PDE8B, C11orf71, KSR2, NAP1L2, RCBTB1, MOAP1, ZNF680, RAB39B, ZNF844, CPEB3, ZBTB26, NDUFA5, IGIP, REEP5, ZNF132, ZNF10, ZNF594, KLHDC1, CIRBP, TMEM184C, RALGPS1,
BEX4, MORN4, PTGR2, SNRPN, RRAGB, MICU2, SLC30A9, ZMYND11, EID1, DZIP3, GPRASP2, GABARAPL2, SNURF, DMAC2L, BORCS7, SCAPER, TMT1A, RFXAP, SERINC4, FBXL3, ZNF429, KPNA5, ICA1L, PEBP1, TCTA
